N-glycan processing
Dictyostelium discoideum, Gene Ontology annotations

The conversion of N-linked glycan (N = nitrogen) structures from the initially transferred oligosaccharide to a mature form, by the actions of glycosidases and glycosyltransferases. The early processing steps are conserved and play roles in glycoprotein folding and trafficking.

Identifier: GO:0006491
Synonyms: N-linked glycoprotein maturation
Parent terms: is a glycoprotein biosynthetic process; part of protein N-linked glycosylation
Aspect: biological process
Evidence codes: IBA biological aspect of ancestor; IEA electronic annotation; IMP mutant phenotype

Genes annotated directly (3):
- DDB_G0268520 (hypothetical protein): involved in, IBA
- DDB_G0271120 (hypothetical protein): involved in, IBA
- modA (alpha-glucosidase II): acts upstream of or within, IMP PMID:24574058 | involved in, IBA; IEA

Genes annotated directly: involved in, IEA (6):
- DDB_G0284395 (glycoside hydrolase family 47 protein)
- DDB_G0284391 (glycoside hydrolase family 47 protein)
- DDB_G0268754 (glycoside hydrolase family 47 protein)
- DDB_G0292918 (glycoside hydrolase family 47 protein)
- fut3 (hypothetical protein)
- DDB_G0284393 (glycoside hydrolase family 47 protein)
